# FOXC1 (forkhead box C1)

Organism: Homo sapiens
Source: ChEA3 tissue library, heart
Content: genes co-expressed with the factor in samples of this tissue

Co-expressed genes (300):
BAALC, CYP4F24P, ODF2, MYB, HAUS5, CRAMP1, PHF24, POLR1E, SUV39H1, ZFTA, DIS3L2, CCL3, KCP, EXOC3L2, HNRNPA1L2, CDK2, CDK3, TRIM17, ZNF761, JRK, ZFP41, FABP7, RP11-345P4.6, ZNF286B, BCRP2,
CCL3L3, FAM86C1P, HSPA14, CTD-2116N17.1, PRIM2, SELENON, EXO5, CTC-281F24.5, KDM8, FAM86B3P, SLX4, ZCCHC18, PGA5, KCTD14, EAF1, RP11-248C1.3, RAB40A, FAM86EP, NEURL4, PGA3, ALX3, STRIP1, GLYCTK, BEND3P2, RBFA,
FUT4, KDM4D, KLRA1P, TRIOBP, DNAAF4, RNF32, SLC50A1, GFOD3P, CSNK1G1, ZNF322, PGA4, GNPNAT1, EIF4ENIF1, CASP8AP2, LRRC37BP1, OGFOD2, ZNRF2P2, TCTN2, ZNF137P, RNF166, BRI3BP, SLC12A5, ZNF341, AGAP4, DCP1A,
CHRNA5, ZC3H10, PCED1B, RP11-274B21.12, RP11-453E17.3, ZNF718, ZNF337, IQCH, ADRB3, MDC1, SAPCD1, MRPS31P4, ZNF433, CENPN, RCL1, IK, RIOX1, BEST4, OVOS2P, CDYL2, CLUHP3, GRM3, PARG, OVCA2, PDPK2P,
ABHD16A, FAM53C, RP11-27I1.4, NOL12, BMS1, MED27, FAM231D, FAM86HP, ELOA, OBI1, HAUS2, ARMH1, ZNF57, ZC3H12B, WDR77, SMAD1, ALG10, ZNF518A, FAM91A1, CICP16, ZNF816, TAF1A, PAX9, RP11-551L14.8, ZFAT,
FOXD2, HMGN2P15, CD27, SORD2P, NOP14, C10orf143, ZNF512, CENPBD1P, FAM187A, UBXN8, INCA1, FAM86B1, KCNE5, AMMECR1L, ZNF729, EEF2KMT, DONSON, RP3-461F17.3, AC092835.2, PDPK1, BPHL, POLR1H, MYADM, C20orf204, CYP27B1,
ERLEC1P1, ERVK3-1, ANOS2P, VPS11, NAA60, RP11-1277A3.2, DGCR5, RP5-1099D15.1, GPR162, CDH9, SMURF2P1, ERMAP, KRTAP5-11, CTTNBP2NL, NFATC3, RP11-478C6.2, RP11-250H24.2, NLRP11, OR2A9P, KCNE3, CTD-2666L21.1, NKX2-1, GPN1, AC108938.5, API5,
FAM86FP, SLC16A6, SHISA6, PCBP2, SNCAIP, SYT16, RP11-611O2.3, AC243587.1, HMGN2P5, SLC30A5, ZNF550, RPSAP41, ACMSD, ZNF232, RFPL3S, RP11-834C11.7, ENO4, DNAAF19, FSIP1, RP1-283E3.4, IFT70B, NBPF3, DCST1, PIGBOS1, ZBTB45P2,
LRRC74BNL, TIRAP, RP11-261C10.7, PPIEL, FLVCR2, CFAP91, ANKRD18CP, ACKR5, ZKSCAN7, NBPF1, THTPA, TMED6, FAM182B, SLITRK5, RP11-303G3.6, MSH5-SAPCD1, ZBTB45P1, RP11-467J12.4, CLEC18C, AC025335.1, SUGT1P1, RPS4XP16, OAZ3, MRPS31P5, H3-7,
PTCHD3P1, CFAP47, ALKBH6, ATP13A4, ALG1L2, GHRL, PTPRVP, RP11-108M9.5, RP11-795F19.5, ZBTB45, ZNF629, RP11-848P1.9, GFER, SCGB1A1, AQP2, GOLGA8H, AC213203.1, ULK4P3, AC090958.5, GLUD1P3, LRRC8B, LA16C-306E5.2, MRPL36, KRT18P34, TRPV6,
WFIKKN2, CYP4F35P, NOL10, BCR, ATG101, C3orf80, YTHDF3, PCGF3, SLX1A, RP11-50E11.2, SULT1A3, ROCK1, CDC14A, UGT2B7, CALHM6, UGT2A3, RP11-77K12.5, GJB5, CAPN5, RP11-295P9.13, SERGEF, WDR89, MIPEPP3, TRPM5, PABPC1P4,
KRT5, RP11-392E22.5, TMEM128, RP11-353N4.5, C3orf86P, YAP1, PDXDC1, HOXA3, AP000347.4, ZSWIM9, RP11-495P10.10, PRPF18, FAM3D, RP3-370M22.8, INHCAP, CEP164P1, PFN1P6, TEX21P, BMS1P4, RP1, RAET1G, BLNK, MGAT2, AC018804.6, RP11-346J10.2
